# AMPA glutamate receptor complex (GO:0032281)

Organism: Caenorhabditis elegans
Source: WormEnrichr library GO Cellular Component AutoRIF Predicted zscore
Set type: genes predicted for the term from their co-expression with genes already linked to it

Genes (199):
abts-3, acr-12, acr-2, acy-2, aex-3, aexr-3, amt-3, apt-9, arcp-1, C03H5.6, C26D10.6, C34B4.3, cab-1, cah-2, cah-6, cal-4, cdka-1, cest-19, cha-1, cho-1, clh-2, cmk-1, cpna-5, daf-37, degt-1,
dgk-5, DH11.5, dmsr-8, dop-1, dop-2, dop-3, dop-5, drn-1, dyn-1, eat-4, egl-21, exp-2, F10E7.9, F19C6.3, F20D6.8, F21D12.3, F25E5.16, F28E10.1, F32B5.7, F54C9.7, F54G2.1, F57C7.4, flp-1, flp-12, flp-9,
frm-8, frpr-2, frpr-9, gar-1, gar-2, gbb-2, glb-24, glb-25, glc-3, glr-1, glr-5, gnrr-5, gpa-7, gpr-158, H01G02.3, H10E21.5, H11E01.3, ida-1, ilcr-1, irk-1, jip-1, jnk-1, K02F2.5, K05F1.6, K09E4.4,
kcnl-1, kcnl-3, kin-1, kvs-1, kvs-2, kvs-3, lgc-38, lgc-39, lgc-4, lgc-56, lgc-57, lgc-58, lge-1, lim-9, lron-14, lron-5, lron-6, madd-4, marc-5, mec-1, mec-18, mec-7, mec-9, mfsd-6, mgl-3,
mpz-1, nca-2, ncx-4, nep-11, nlp-13, nlp-14, nlp-18, nlp-21, nlp-99, npr-16, npr-18, npr-2, npr-27, npr-29, npr-3, npr-43, npr-7, nrsn-1, nrx-1, nssp-30, nssp-70, oig-5, pde-1, pde-4, pdf-1,
pdfr-1, pgal-1, pghm-1, plc-1, pll-1, prhg-1, qui-1, R02D5.6, R13H7.2, rab-3, rbf-1, rga-6, rgs-6, rimb-1, sbt-1, scd-2, seb-3, ser-2, shk-1, sipa-1, slo-2, snet-1, snn-1, snt-4, snt-7,
sphr-1, srsy-2, ssr-2, sto-2, sue-1, sul-2, syd-1, T06G6.3, T10G3.8, T12A7.2, T27A10.2, T28D6.5, tag-180, tbc-16, tbc-18, tbc-8, tmem-132, trk-1, twk-17, twk-43, tyra-3, ubc-17, unc-10, unc-104, unc-13,
unc-14, unc-17, unc-18, unc-2, unc-25, unc-41, unc-46, unc-58, unc-77, unc-79, unc-80, unc-9, VM106R.1, W05F2.7, W05H12.1, xbx-9, Y106G6G.2, Y119C1B.3, Y73F8A.5, ZC443.4, ZC581.9, zig-5, ZK265.7, ZK721.3
